Organism: Mus musculus
Source: RegNetwork

Targets (11):
- Ssbp4 (single stranded DNA binding protein 4)
- Trip13 (thyroid hormone receptor interactor 13)
- Sec24c (SEC24 homolog C, COPII coat complex component)
- Sar1a (secretion associated Ras related GTPase 1A)
- Sar1b (secretion associated Ras related GTPase 1B)
- Sec23a (SEC23 homolog A, COPII coat complex component)
- Cd19 (CD19 antigen)
- Sec24d (SEC24 homolog D, COPII coat complex component)
- Sec24b (SEC24 homolog B, COPII coat complex component)
- Rag2 (recombination activating gene 2)
- Sec24a (SEC24 homolog A, COPII coat complex component)

Regulator: Preb (prolactin regulatory element binding)
